microRNA set: negative regulation of bone mineralization
Species: Homo sapiens
Database: miEAA, miRPathDB GO Biological process mature

microRNAs (3):
hsa-miR-138-5p, hsa-miR-145-5p, hsa-miR-199a-5p
